Organism: Rattus norvegicus
Source: Reactome, Enrichment Map gene sets
Note: members projected from human orthologs

Genes (4):
Alox12, Ptgs2, Alox5, Alox15

Pathway: Biosynthesis of DPA-derived SPMs
Identifier: 10186959
